regulation of CD4-positive, CD25-positive, alpha-beta regulatory T cell differentiation
Mus musculus, Gene Ontology annotations

Any process that modulates the frequency, rate or extent of differentiation of CD4-positive, CD25-positive, alpha-beta regulatory T cells.

Identifier: GO:0032829
Synonyms: regulation of CD4-positive, CD25-positive, alpha-beta regulatory T lymphocyte differentiation; regulation of CD4-positive, CD25-positive, alpha-beta regulatory T-cell differentiation; regulation of CD4-positive, CD25-positive, alpha-beta regulatory T-lymphocyte differentiation
Parent terms: is a regulation of CD4-positive, alpha-beta T cell differentiation; is a regulation of regulatory T cell differentiation
Regulates: regulates CD4-positive, CD25-positive, alpha-beta regulatory T cell differentiation
Child terms with annotated genes: positive regulation of CD4-positive, CD25-positive, alpha-beta regulatory T cell differentiation (5)
Aspect: biological process
Evidence codes: IMP mutant phenotype; TAS traceable author statement

Genes annotated directly (2):
- Kcnk18 (potassium channel, subfamily K, member 18): involved in, IMP PMID:34702947
- Tgfb1 (transforming growth factor, beta 1): involved in, TAS PMID:18368049

Further genes annotated to more specific terms (5):
- Foxp3 (forkhead box P3)
- Klhl25 (kelch-like 25)
- Gimap5 (GTPase, IMAP family member 5)
- Gimap3 (GTPase, IMAP family member 3)
- Il2rg (interleukin 2 receptor, gamma chain)
